Juvenile myoclonic epilepsy
Homo sapiens, Orphanet rare diseases and associated genes

A rare epilepsy syndrome characterized by adolescence/young adulthood onset of myoclonic with or without other generalized seizure types in an otherwise healthy individual. The electroencephalogram (EEG) shows 3-5.5 Hz generalized spike-waves and polyspike-waves. Photosensitivity is common.

Identifier: ORPHA:307
Parent terms: is a Neurological channelopathy of the central nervous system due to a genetic GABA receptor defect; is a Variable age-onset epilepsy syndrome; is a Non progressive epilepsy and/or ataxia with myoclonus as a major feature

Associated genes (8):
- EFHC1 (EF-hand domain containing 1): major susceptibility factor, PMID:23756480
- KCNQ3 (potassium voltage-gated channel subfamily Q member 3): major susceptibility factor, PMID:12928862
- CLCN2 (chloride voltage-gated channel 2): major susceptibility factor, PMID:12612585 PMID:19191339 PMID:23756480
- CILK1 (ciliogenesis associated kinase 1): major susceptibility factor, PMID:29539279
- GABRA1 (gamma-aminobutyric acid type A receptor subunit alpha1): major susceptibility factor, PMID:23756480
- CACNB4 (calcium voltage-gated channel auxiliary subunit beta 4): major susceptibility factor, PMID:23756480
- GABRD (gamma-aminobutyric acid type A receptor subunit delta): major susceptibility factor, PMID:23756480
- JRK (Jrk helix-turn-helix protein): candidate gene tested, (not yet assessed) PMID:11463517
